# org-1 (optomotor-blind-related-gene-1)

Organism: Drosophila melanogaster
Source: TFLink, small- and large-scale evidence

Targets (10):
eIF2Bbeta, Ssl1, Chro, sp3, dpp, eIF6, CG15628, tup, wg, Ugalt
